advanced sleep phase syndrome 3
Danio rerio, Alliance of Genome Resources disease annotations

An advanced sleep phase syndrome that has material basis in heterozygous mutation in the PER3 gene on chromosome 1p36.23.

Identifier: DOID:0110013
Synonyms: familial advanced sleep phase syndrome 3; FASPS3; PER3-RELATED CONDITION
Parent terms: is a advanced sleep phase syndrome; is a genetic disease
Evidence codes: IEA electronic annotation

Associated genes (1):
- per3 (period circadian clock 3): implicated via orthology, IEA based on PER3 (Hsa)
